Organism: Homo sapiens
Source: Gene Ontology annotations
Aspect: biological process
Evidence codes: IEA electronic annotation; ISS sequence or structural similarity

Genes annotated directly (1):
- GAS6 (growth arrest specific 6): involved in, ISS; IEA

GO term: negative regulation of renal albumin absorption
Any process that stops, prevents or reduces the frequency, rate or extent of renal albumin absorption.
Identifier: GO:2000533
Parent terms: is a negative regulation of multicellular organismal process; is a regulation of renal albumin absorption
Regulates: negatively regulates renal albumin absorption
